Organism: Homo sapiens
Source: miEAA, NPInter mature

microRNAs (3):
- hsa-miR-141-3p
- hsa-miR-200a-5p
- hsa-miR-200c-3p

microRNA set: NONHSAG014177
